# Chronic Lymphocytic Leukemia

Organism: Homo sapiens
Source: Harmonizome dataset DisGeNET Gene-Disease Associations
Set type: disease
Association: gene-disease associations curated from genetic association studies
Measurement: genetic association by data aggregation from genome-wide association and other genetic association studies

A chronic leukemia characterized by abnormal B-lymphocytes and often generalized lymphadenopathy. In patients presenting predominately with blood and bone marrow involvement it is called chronic lymphocytic leukemia (CLL); in those predominately with enlarged lymph nodes it is called small lymphocytic lymphoma. These terms represent spectrums of the same disease. (Experimental Factor Ontology, EFO_0000095)

Genes (1281):
AATF ABCB1 ABCB4 ABCB5 ABCB6 ABCC1 ABCC11 ABCC3 ABCC8 ABCG2 ABL1 ABO ACE ACE2 ACKR3 ACOXL ACP1 ACP3 ACSBG1 ACTA2 ACTB ADA ADAM28 ADAM29 ADAR
ADCY10 ADCYAP1R1 ADIPOQ ADRA1A ADRA2B ADRB2 AGFG1 AHSA1 AICDA AIMP1 AIMP2 AK3 AKAP12 AKR1C4 AKT1 ALDH7A1 ALLC AMFR AMPD1 ANG ANGPT2 ANP32B ANPEP ANXA5 ANXA7
APAF1 APC APCDD1 APOE APRT AQP1 ARHGAP20 ARHGAP24 ARHGEF1 ARHGEF2 ARHGEF7 ARL11 ARNT ARR3 ARSD ARSH ASCC1 ASRGL1 ASS1 ASXL1 ATAD1 ATF2 ATF5 ATF6 ATG5
ATM ATN1 ATP2B4 ATR AURKA B2M B3GAT1 B4GALNT1 BACH2 BAD BAG1 BAG3 BAG6 BAK1 BANK1 BAX BBC3 BCHE BCL10 BCL11A BCL11B BCL2 BCL2A1 BCL2L1 BCL2L11
BCL2L12 BCL2L2 BCL3 BCL6 BCL9 BCOR BCR BDNF BECN1 BFAR BGN BID BIK BIRC2 BIRC3 BIRC5 BLK BLNK BMF BMI1 BMP1 BMP2K BNIP3 BRAF BRCA1
BRCA2 BRD4 BRS3 BSG BST1 BTG1 BTG2 BTG4 BTK BTLA BUB1 C11orf21 CACYBP CALCA CALR CANX CARD11 CASP10 CASP2 CASP3 CASP6 CASP8 CASP9 CASR CAV1
CBFA2T2 CBFB CBLL2 CCDC34 CCDC50 CCL11 CCL13 CCL19 CCL2 CCL21 CCL22 CCL28 CCL3 CCL4 CCND1 CCND2 CCND3 CCNH CCR2 CCR6 CCR7 CCR8 CD14 CD160 CD163
CD180 CD19 CD1C CD1D CD2 CD200 CD22 CD226 CD247 CD27 CD274 CD28 CD33 CD34 CD36 CD37 CD38 CD3G CD40 CD40LG CD44 CD47 CD5 CD52 CD53
CD55 CD58 CD59 CD6 CD68 CD69 CD70 CD74 CD79A CD79B CD80 CD83 CD84 CD86 CD8A CD8B CD9 CD99 CDC37 CDC7 CDH1 CDK1 CDK2 CDK2AP2 CDK4
CDK8 CDK9 CDKN1A CDKN1B CDKN2A CDKN2B CDKN3 CDR2 CEBPA CEBPB CEP55 CFH CFLAR CHD2 CHEK1 CHEK2 CHST11 CIB1 CIB3 CKAP4 CLCN5 CLEC12A CLEC17A CLEC4D CLOCK
CLPTM1L CMA1 CNOT1 CNR1 COG1 COL11A2 COL18A1 COLEC10 COMMD3-BMI1 COP1 COX5A COX8A CPEB1 CPOX CR1 CR2 CRB3 CREBRF CRK CRLF2 CRMP1 CRNN CRP CRY1 CRYGC
CSF1R CSF2 CSF2RA CSF3 CSNK1D CSPG4 CSRNP1 CTCF CTLA4 CTNNB1 CTPS1 CTSG CTTN CUL5 CUX1 CXADR CXCL10 CXCL12 CXCL13 CXCL8 CXCL9 CXCR1 CXCR2 CXCR3 CXCR4
CXCR5 CXCR6 CXXC1 CYFIP2 CYLD CYP1A1 CYP2B6 CYP2C9 CYP3A4 CYP3A7 CYSLTR1 CYSLTR2 DAP DAPK1 DAPK2 DBH DCAF1 DCDC2 DCK DCN DCTN6 DDX39A DDX39B DDX3X DDX46
DEK DENR DERL3 DICER1 DKC1 DKK1 DKK3 DLEU7 DLL1 DLL4 DLX3 DMD DMRT2 DNER DNM1L DNMT1 DNMT3A DNMT3B DOCK10 DOCK11 DOCK2 DOHH DOK1 DPF3 DPP4
DPP7 DPP9 DRC1 DROSHA DSC3 DSP DTNB DTX1 DUSP2 DUSP22 DUSP5 DUSP8 DUX4 DVL1 DVL2 DXO E2F1 E2F7 EBF1 EDN1 EDNRA EFNA4 EGF EGFR EGR1
EGR2 EGR3 EHMT1 EIF2AK2 EIF4E EIF4EBP1 EIF4G1 ELL2 ENG ENO1 ENTPD1 EP300 EPHA3 EPHB2 EPHB6 EPO ERBB2 ERCC1 ERCC2 ERCC4 ERN1 ESR1 ESR2 ETS1 ETV3
ETV5 ETV6 EZH1 EZH2 F2R F2RL3 F9 FADD FANCB FAP FARP2 FAS FASLG FASN FAT1 FAU FBLIM1 FBXW7 FCER2 FCGR1A FCGR2A FCGR2B FCGR3A FCGR3B FCMR
FCRL1 FCRL2 FCRL3 FCRL4 FCRL5 FCRLA FERMT3 FGF2 FGFR3 FH FKRP FLG FLI1 FLII FLT1 FLT3 FLT3LG FLT4 FMNL1 FMOD FN1 FOS FOSB FOXD3 FOXM1
FOXO1 FOXO3 FOXP1 FOXP3 FRZB FZD3 FZD4 FZD6 G6PD GAB1 GAL GALNS GALNT11 GAR1 GAST GATA2 GDE1 GDF1 GDNF GEM GJA1 GLB1 GLI1 GLUD1 GLUD2
GNAS GNB3 GNLY GOLGA6A GOPC GORASP1 GPLD1 GPM6A GPR151 GPR183 GPR37 GPR42 GPRC5A GPRC6A GPS2 GPT GRAMD1B GRAP2 GRB2 GRB7 GRM3 GRN GSR GSTK1 GSTM1
GSTM2 GSTP1 GSTT1 GUSB GZMB H1-0 HAS1 HAVCR2 HCLS1 HDAC1 HDAC10 HDAC2 HDAC3 HDAC6 HDAC7 HDAC9 HDC HDLBP HECTD4 HES1 HFM1 HGF HIF1A HIP1R HK1
HLA-A HLA-DOA HLA-DPB1 HLA-DQA1 HLA-DQA2 HLA-DQB1 HLA-DRB1 HLA-DRB4 HLA-G HMGA2 HMMR HNF4A HNRNPL HOXA13 HOXA4 HOXA9 HOXB7 HPGDS HPSE2 HPX HRAS HSF1 HSP90AA1 HSP90B1 HSPA4
HSPA5 HSPB1 HSPB2 HSPB3 HSPD1 HSPG2 HVCN1 HYCC2 IBTK ICAM1 ICOS ID4 IDH1 IDH2 IDUA IFI16 IFI27 IFIH1 IFNA1 IFNA13 IFNG IFNGR1 IFNGR2 IGF1 IGF1R
IGH IGK IGL IGLL5 IKBKB IKZF2 IKZF3 IL10 IL11 IL11RA IL12A IL12RB2 IL13 IL15 IL15RA IL16 IL17A IL17F IL18 IL18R1 IL18RAP IL19 IL1A IL1B IL1RN
IL2 IL21 IL21R IL22 IL23A IL24 IL2RA IL2RB IL2RG IL3 IL33 IL33R IL3RA IL4 IL4R IL5 IL6 IL6R IL7 IL7R IL9 ILK ILRUN ING4 ING5
INPPL1 INSR IPCEF1 IQGAP1 IRAK4 IRF2 IRF3 IRF4 IRF5 IRF8 ISG20 ISYNA1 ITCH ITGA4 ITGAL ITGAM ITGAX ITGB1 ITGB1BP1 ITGB2 ITPR1 ITPR3 IVL JAG1 JAK1
JAK2 JAK3 JARID2 JUN JUNB JUND KANK2 KCNK3 KCNRG KDM4A KDR KHSRP KIR2DL5A KIR2DL5B KIR2DS1 KIR2DS3 KIR3DL1 KLF6 KLHL6 KLHL7 KLK14 KLKB1 KLRC4 KLRC4-KLRK1 KLRG1
KLRK1 KMT2A KMT5B KMT5C KRAS KRT20 KRT31 LAG3 LAIR1 LAMA4 LAMC2 LAMP1 LAMP3 LAMTOR2 LATS1 LAX1 LBR LCK LCP1 LCP2 LDOC1 LEF1 LGALS1 LGALS3 LGALS9
LGR6 LIG4 LILRA4 LILRB1 LILRB2 LILRB4 LMNB1 LMO1 LOC102723407 LOC102724971 LOC105379528 LONP1 LPAR2 LPAR3 LPIN1 LPL LPP LRIG1 LRP4 LRP5 LRP6 LRRC34 LSAMP LTA LTB
LYN MAD2L1 MAGEA1 MAGED4 MAGED4B MALT1 MAP2K1 MAP2K7 MAP3K11 MAP3K5 MAP3K8 MAPK1 MAPK14 MAPK3 MAPK8 MAPK8IP2 MARCHF1 MARCHF8 MARCKSL1 MAS1 MBD2 MBL2 MBTPS1 MCAT MCC
MCL1 MCM7 MCPH1 MCTS1 MDM2 MDM4 MECOM MED12 MED19 MEF2D MELK MEN1 MET MFAP1 MGA MGAT5 MIB1 MIF MINDY4 MKI67 MLH1 MLLT1 MLXIP MME MMP2
MMP9 MNDA MNX1 MPEG1 MPL MPO MPRIP MRC1 MRGPRX1 MRGPRX3 MRGPRX4 MRO MRPL28 MS4A1 MSH2 MT-CO2 MTDH MTHFR MTOR MTSS1 MUL1 MUM1 MXD1 MXI1 MYBL2
MYC MYCL MYCN MYD88 MYEOV MYH2 MYLIP MYNN MYT1 MZB1 NAT1 NAT2 NCAPH2 NCK1 NCKAP1L NCOA6 NCR3 NDRG2 NDUFAB1 NEUROD1 NFATC1 NFKB1 NFKB2 NFKBIE NGF
NGFR NLRP3 NOD2 NOP10 NOS1 NOS2 NOS3 NOTCH1 NOTCH2 NOTCH3 NPAS2 NPAT NPM1 NQO1 NR0B2 NR1H4 NR1I3 NR3C1 NR4A1 NR4A3 NRAS NRIP1 NRK NRP1 NT5E
NTRK1 NTS NTSR2 NUCLEOLIN NUP98 NXF2 NXT1 OAS3 OCA2 ODC1 OPN1LW OPN1SW OPRM1 ORAI1 OSM OXER1 P2RX7 PACC1 PAEP PAGR1 PARP1 PARP9 PAWR PAX5 PBX1
PCNA PCSK9 PCYT1A PDCD1 PDCD1LG2 PDCD4 PDCD6 PDE1B PDE3B PDE4A PDE4B PDE4D PDE7A PDE7B PDIK1L PDLIM7 PEA15 PECAM1 PEG10 PENK PER2 PGM3 PGPEP1 PHB1 PHB2
PHLPP1 PIAS3 PIEZO1 PIGR PIK3C2B PIK3CA PIK3CB PIK3CD PIK3CG PIK3R1 PIK3R2 PIM1 PIM2 PLAAT4 PLAG1 PLAGL1 PLAT PLCG2 PLK1 PLK2 PLXNA2 PLXNB1 PMAIP1 PMEL PML
PNP POLB POLDIP2 PON1 POT1 POU2AF1 POU2F2 PPARA PPARD PPARG PPIL3 PPP1R12C PPP1R13B PPP1R13L PPP1R2C PPP2R1B PPP2R5C PRAME PRCP PRDM1 PRELP PREP PRIMA1 PRKAR1A PRKCA
PRKCB PRKD1 PRKD2 PRKN PRMT5 PROM1 PRRT2 PSIP1 PSMB6 PSMD9 PSMG1 PTCH1 PTEN PTGS2 PTK2 PTK2B PTN PTP4A2 PTPA PTPN11 PTPN22 PTPN4 PTPN6 PTPRC PTPRO
QPCT RABGEF1 RAC1 RAC2 RAD21 RAD51 RAD52 RAD54L RAG1 RAG2 RAI1 RAP1A RAPH1 RARA RARS1 RASGRF1 RASGRP2 RB1 RBL2 RBM14 RBM14-RBM4 RBM45 RBP4 RCBTB1 REL
RELA RELB RENBP RET RFX7 RGCC RHOH RHOU RIPK1 RIPK3 RITA1 RNASE12 RNASEH2A RNASEH2B RNASEH2C RNF19A RNF217 RNF41 RNH1 ROR1 ROR2 ROS1 RPA1 RPAIN RPE65
RPL10 RPL11 RPP14 RPS15 RPS19 RPS27 RPS6KB1 RREB1 RTEL1 RTL10 RUNX1 RUNX1T1 S100A8 S100A9 S1PR1 S1PR2 SALL1 SAMHD1 SAT1 SCT SDC1 SDHB SELL SEMA4D SEMG1
SENP2 SERPINA5 SERPINB6 SET SETD2 SETDB2 SF3B1 SF3B2 SF3B6 SFRP1 SFRP2 SFRP4 SFRP5 SGK1 SH3BP4 SH3KBP1 SHC3 SHISA3 SI SIGIRR SIGLEC6 SIGLEC7 SIL1 SIRT1 SIRT2
SIRT3 SKP2 SLAMF1 SLAMF6 SLC16A1 SLC22A2 SLC22A6 SLC22A8 SLC23A2 SLC28A1 SLC28A3 SLC29A2 SLC2A1 SLC2A4 SLC2A4RG SLC35B2 SLC6A3 SLC7A4 SLC7A9 SLCO6A1 SMAD2 SMAD7 SMUG1 SMYD2 SMYD3
SND1 SNRPN SOCS1 SOCS3 SOD2 SOX11 SP110 SP140 SPANXA1 SPANXA2 SPG7 SPN SPRY2 SPRYD7 SRC SRF SRSF2 SSTR2 SSTR4 ST13 STAT1 STAT3 STAT4 STAT5A STAT5B
STAT6 STIL STIM1 STK11 STN1 STUB1 SUB1 SUGP1 SULT1E1 SUV39H1 SUV39H2 SYK SYT1 SYVN1 TAP2 TARBP2 TARP TBC1D9 TCF3 TCF7 TCIM TCL1A TCL1B TERF1 TERF2IP
TERT TET2 TF TFG TFR2 TFRC TGFA TGFB1 TGFBR1 THBS1 THPO TIA1 TICAM2 TIGAR TIGIT TIMP1 TIMP2 TINF2 TJP1 TK1 TLR1 TLR2 TLR4 TLR7 TLR9
TMCC3 TMED7 TMED7-TICAM2 TMEM132D TMOD4 TMSB4X TNF TNFAIP3 TNFRSF10A TNFRSF10B TNFRSF10C TNFRSF11A TNFRSF13B TNFRSF13C TNFRSF14 TNFRSF17 TNFRSF18 TNFRSF1B TNFRSF25 TNFRSF9 TNFSF10 TNFSF11 TNFSF13 TNFSF13B TNFSF14
TNFSF15 TNFSF18 TNFSF4 TNFSF8 TNFSF9 TNR TNRC6B TOPBP1 TP53 TP53INP1 TP63 TP73 TPP1 TRAF1 TRAF2 TRAT1 TRB TRD TREX1 TRG TRH TRIB2 TRIM13 TRIM33 TRIM63
TRIP10 TRIP13 TRPC1 TSACC TSBP1 TSLP TSPAN7 TTK TUBB4B TUFM TWIST2 TWSG1 U2AF1 UCN UGT1A1 UGT2B17 ULK4 USF1 USP7 UTRN UVRAG VAV1 VCAM1 VDAC1 VDR
VEGFA VHL VIM VMP1 VWF WDR11 WEE1 WIF1 WLS WNK1 WNT16 WNT3 WNT5A WWC1 XBP1 XIAP XPO1 XRCC1 XRCC6 YBX1 YPEL5 YY1 ZAP70 ZBTB7A ZFP36
ZMYM3 ZMYND11 ZNF224 ZNF331 ZNRD2 ZRSR2

Link: https://www.disgenet.org/browser/0/1/0/C0023434
